IKZF1 (IKAROS family zinc finger 1) (part 2 of 8)
Homo sapiens, GTRD 20.06

Method: at least one ChIP-seq meta-cluster of the factor in the promoter, -1000 to +100 bp from the transcription start site

Bound genes, continued:
ASAP3, ASB1, ASB10, ASB13, ASB16-AS1, ASB2, ASB5, ASB6, ASB7, ASB8, ASB9, ASCC1, ASCC2, ASCC3, ASCL4, ASF1A, ASF1B, ASGR1, ASGR2, ASH1L, ASH1L-AS1, ASH2L, ASIC1, ASIC3, ASIC4,
ASIP, ASNS, ASNSD1, ASNSP3, ASPG, ASPH, ASPHD1, ASPHD2, ASPRV1, ASPSCR1, ASRGL1, ASS1P9, ASTE1, ASTILCS, ASTL, ASTN1, ASXL1, ASXL2, ATAD1, ATAD2, ATAD2B, ATAD3A, ATAD3B, ATAD5, ATAT1,
ATE1, ATF1, ATF2, ATF3, ATF4, ATF5, ATF6, ATF6-DT, ATF6B, ATF7, ATF7-NPFF, ATF7IP, ATF7IP2, ATG10, ATG101, ATG12, ATG13, ATG14, ATG16L1, ATG16L2, ATG2A, ATG3, ATG4A, ATG4B, ATG4C,
ATG4D, ATG5, ATG7, ATG9A, ATG9B, ATIC, ATL1, ATL2, ATL3, ATM, ATN1, ATOH7, ATOSA, ATOSB, ATOX1, ATP10A, ATP10D, ATP11A, ATP11B, ATP11C, ATP13A1, ATP13A2, ATP13A3, ATP13A4, ATP1A1,
ATP1A1-AS1, ATP1A3, ATP1A4, ATP1B1, ATP1B3, ATP23, ATP2A1-AS1, ATP2A2, ATP2A3, ATP2B1, ATP2B2, ATP2B4, ATP2C1, ATP2C2, ATP4B, ATP5F1A, ATP5F1B, ATP5F1C, ATP5F1D, ATP5F1E, ATP5IF1, ATP5MC1, ATP5MC2, ATP5MC3, ATP5ME,
ATP5MF, ATP5MF-PTCD1, ATP5MG, ATP5MJ, ATP5MK, ATP5PB, ATP5PD, ATP5PDP1, ATP5PF, ATP5PO, ATP6AP1, ATP6AP1-DT, ATP6AP2, ATP6V0A1, ATP6V0A2, ATP6V0B, ATP6V0C, ATP6V0CP3, ATP6V0D1, ATP6V0D1-DT, ATP6V0E1, ATP6V0E2, ATP6V0E2-AS1, ATP6V1A, ATP6V1B1,
ATP6V1B1-AS1, ATP6V1B2, ATP6V1C1, ATP6V1E1, ATP6V1E2, ATP6V1F, ATP6V1FP1, ATP6V1G1, ATP6V1G1P5, ATP6V1G2, ATP6V1G2-DDX39B, ATP6V1H, ATP7A, ATP7B, ATP8A1, ATP8A2, ATP8B1, ATP8B1-AS1, ATP8B2, ATP8B3, ATP8B4, ATP8B4-AS1, ATP9B, ATPAF1, ATPAF2,
ATPSCKMT, ATR, ATRAID, ATRN, ATRNL1, ATRX, ATXN1, ATXN10, ATXN1L, ATXN2, ATXN2-AS, ATXN2L, ATXN3, ATXN7, ATXN7L1, ATXN7L3, ATXN7L3-AS1, ATXN7L3B, AUH, AUNIP, AUP1, AURKA, AURKAIP1, AURKB, AUTS2,
AVEN, AVIL, AVL9, AVPI1, AVPR1B, AVPR1B-DT, AVPR2, AXDND1, AXIN1, AXIN2, AXL, AZGP1P1, AZGP1P2, AZI2, AZIN1, AZIN2, B2M, B3GALNT1, B3GALNT2, B3GALT4, B3GALT6, B3GALT9, B3GAT1, B3GAT3, B3GNT2,
B3GNT3, B3GNT5, B3GNT6, B3GNT7, B3GNT8, B4GALNT1, B4GALNT3, B4GALT1, B4GALT1-AS1, B4GALT2, B4GALT3, B4GALT4, B4GALT5, B4GALT6, B4GALT7, B4GAT1, B4GAT1-DT, B9D1, B9D2, BAALC, BABAM1, BABAM2, BACC1, BACE1, BACE1-AS,
BACE2, BACH2, BAD, BAG1, BAG3, BAG4, BAG5, BAG6, BAHCC1, BAHD1, BAIAP2, BAIAP2-DT, BAIAP2L1, BAIAP3, BAK1, BANF1, BANK1, BANP, BAP1, BARD1, BASP1, BASP1-AS1, BATF, BATF2, BATF3,
BAX, BAZ1A, BAZ1A-AS1, BAZ1B, BAZ2A, BAZ2B, BAZ2B-AS1, BBC3, BBIP1, BBLN, BBOF1, BBOX1, BBOX1-AS1, BBS1, BBS10, BBS2, BBS4, BBS5, BBS9, BBX, BCAM, BCAN-AS2, BCAP29, BCAP31, BCAR1,
BCAR3, BCAS3, BCAS4, BCAT2, BCCIP, BCDIN3D, BCDIN3D-AS1, BCKDHA, BCKDHB, BCKDK, BCL10, BCL11A, BCL11B, BCL2, BCL2A1, BCL2L1, BCL2L1-AS1, BCL2L11, BCL2L12, BCL2L13, BCL2L2, BCL2L2-PABPN1, BCL3, BCL6, BCL6B,
BCL7B, BCL7C, BCL9, BCL9L, BCO1, BCOR, BCORL1, BCR, BCRP2, BCRP3, BCRP7, BCS1L, BCYRN1, BDH1, BDH2, BDKRB2, BDNF-AS, BDP1, BEAN1, BECN1, BEGAIN, BEND3, BEND4, BEND5, BEND6,
BEST1, BEST3, BET1, BET1L, BEX1, BEX4, BFAR, BFSP1, BFSP2, BFSP2-AS1, BGLT3, BHLHA15, BHLHE22, BHLHE22-AS1, BHLHE40, BHLHE40-AS1, BHLHE41, BICD1, BICD1-AS1, BICD2, BICDL1, BICDL2, BICRA, BICRA-AS2, BICRAL,
BID, BIN1, BIN2, BIN3, BIRC2, BIRC3, BIRC5, BIRC6, BIRC7, BISPR, BIVM, BLACAT1, BLACE, BLCAP, BLK, BLM, BLMH, BLNK, BLOC1S1, BLOC1S2, BLOC1S3, BLOC1S4, BLOC1S5, BLOC1S5-TXNDC5, BLOC1S6,
BLTP2, BLTP3A, BLVRA, BLZF1, BMAL1, BMERB1, BMF, BMI1, BMP1, BMP2K, BMP4, BMP6, BMP7, BMP8A, BMP8B, BMPR1A, BMPR2, BMS1, BMS1P1, BMS1P4, BMS1P4-AGAP5, BMX, BNC2, BNC2-AS1, BNIP1,
BNIP2, BNIP3, BNIP3L, BNIP3P11, BNIP3P39, BNIP3P8, BNIP5, BOC, BOD1, BOD1L1, BOLA1, BOLA3, BOP1, BORCS5, BORCS7, BORCS8, BPGM, BPHL, BPI, BPIFC, BPNT1, BPNT2, BPTF, BRAF, BRAP,
BRAT1, BRCA1, BRCA2, BRD1, BRD10, BRD2, BRD3, BRD3OS, BRD4, BRD7, BRD8, BRD9, BRD9P1, BRF1, BRF2, BRI3, BRI3BP, BRINP2, BRINP3, BRINP3-DT, BRIP1, BRIX1, BRK1, BRME1, BRMS1,
BRMS1L, BROX, BRPF1, BRPF3, BRSK1, BRSK2, BRWD1, BRWD3, BSCL2, BSDC1, BSG, BST2, BTAF1, BTBD1, BTBD10, BTBD19, BTBD2, BTBD3, BTBD7, BTBD8, BTD, BTF3, BTF3L4, BTG1, BTG2,
BTG2-DT, BTG3, BTG3-AS1, BTK, BTLA, BTN1A1, BTN2A1, BTN2A2, BTN2A3P, BTN3A1, BTN3A2, BTN3A3, BTNL12P, BTRC, BUB1, BUB1B, BUB3, BUD13, BUD13-DT, BUD23, BUD31, BX255925.1, BX284668.6, BX323046.1, BX539320.1,
BYSL, BZW1, BZW1-AS1, BZW2, C10orf105, C10orf55, C10orf88, C10orf88B, C10orf95-AS1, C11orf21, C11orf24, C11orf40, C11orf52, C11orf58, C11orf65, C11orf68, C11orf71, C11orf91, C11orf96, C11orf98, C12orf42, C12orf43, C12orf56, C12orf57, C12orf60,
C12orf74, C12orf75, C12orf75-AS1, C12orf76, C13orf42, C13orf46, C14orf119, C14orf180, C14orf93, C15orf40, C15orf61, C15orf62, C16orf46, C16orf46-AS1, C16orf54, C16orf86, C16orf95, C16orf95-DT, C16orf96, C17orf100, C17orf114, C17orf58, C17orf67, C17orf75, C18orf32,
C18orf54, C19orf12, C19orf25, C19orf38, C19orf44, C19orf47, C19orf48P, C19orf53, C19orf73, C19orf81, C19orf84, C1D, C1GALT1, C1GALT1C1, C1orf105, C1orf116, C1orf122, C1orf159, C1orf174, C1orf185, C1orf198, C1orf21, C1orf21-DT, C1orf216, C1orf220,
C1orf232, C1orf35, C1orf50, C1orf53, C1orf54, C1orf56, C1orf74, C1orf87, C1QA, C1QBP, C1QL1, C1QTNF1, C1QTNF1-AS1, C1QTNF12, C1QTNF2, C1QTNF3-AMACR, C1QTNF5, C1QTNF6, C1QTNF8, C1R, C1RL, C1RL-AS1, C1S, C2, C2-AS1,
C20orf141, C20orf144, C20orf202, C20orf203, C20orf204, C20orf96, C21orf58, C21orf91, C22orf15, C22orf23, C22orf39, C22orf42, C22orf46P, C2CD2, C2CD2L, C2CD3, C2CD4A, C2CD4B, C2CD4D, C2CD5, C2orf15, C2orf42, C2orf68, C2orf69, C2orf72,
C2orf76, C2orf92, C3, C3AR1, C3orf38, C3orf52, C3orf62, C3orf86P, C3P1, C4orf17, C4orf33, C4orf36, C4orf46, C5, C5AR1, C5AR2, C5orf15, C5orf22, C5orf24, C5orf34, C5orf47, C5orf63, C6orf120, C6orf132, C6orf136,
C6orf47, C6orf52, C6orf62, C6orf89, C7orf25, C8G, C8orf33, C8orf44, C8orf58, C8orf74, C8orf82, C8orf88, C9, C9orf163, C9orf40, C9orf43, C9orf72, C9orf85, CA11, CA13, CA14, CA2, CA5B, CA5BP1, CA8,
CA9, CAAP1, CAB39, CAB39L, CABIN1, CABLES1, CABLES2, CABP1, CABP1-DT, CABP2, CABP5, CACFD1, CACHD1, CACNA1A, CACNA1B, CACNA1D, CACNA1E, CACNA1F, CACNA1G, CACNA1H, CACNA2D2, CACNA2D4, CACNB1, CACNB2, CACNB3,
CACNB4, CACNG6, CACTIN, CACUL1, CACYBP, CADM1, CADPS, CADPS2, CAGE1, CALB1, CALB2, CALCA, CALCB, CALCOCO1, CALCOCO2, CALCP, CALCR, CALCRL, CALD1, CALHM2, CALHM4, CALHM5, CALHM6, CALM1, CALM2,
CALM3, CALML4, CALML6, CALR, CALR3, CALU, CAMK1D, CAMK1G, CAMK2B, CAMK2D, CAMK2G, CAMK2N1, CAMK2N2, CAMKK1, CAMKK2, CAMKMT, CAMLG, CAMP, CAMSAP2, CAMSAP3, CAMTA1, CAMTA1-AS3, CAMTA2, CAND1, CANT1,
CANX, CAP1, CAP1P2, CAP2, CAPG, CAPN1, CAPN1-AS1, CAPN10, CAPN10-DT, CAPN11, CAPN12, CAPN14, CAPN15, CAPN2, CAPN5, CAPN6, CAPN7, CAPN8, CAPNS1, CAPRIN1, CAPRIN2, CAPS2, CAPZA1, CAPZA2, CARD10,
CARD14, CARD16, CARD19, CARD6, CARD8, CARD8-AS1, CARD9, CARF, CARHSP1, CARHSP1-DT, CARM1, CARMIL1, CARMIL2, CARNMT1, CARS1, CARS2, CASC11, CASC18, CASC2, CASC3, CASC9, CASD1, CASK, CASKIN2, CASP1,
CASP10, CASP1P2, CASP2, CASP3, CASP4, CASP6, CASP7, CASP8, CASP8AP2, CASP9, CASS4, CAST, CASTOR1, CASTOR2, CASTOR3P, CASZ1, CAT, CATIP-AS1, CATSPER1, CATSPER2P1, CATSPER4, CATSPERD, CATSPERG, CATSPERH, CATSPERQ,
CAV1, CAV2, CAV2-DT, CAVIN1, CAVIN3, CBFA2T2, CBFA2T3, CBFB, CBL, CBLB, CBLC, CBLL1, CBLL1-AS1, CBLN2, CBLN3, CBR3, CBR3-AS1, CBR4, CBX1, CBX2, CBX3, CBX4, CBX5, CBX6, CBX7,
CBX8, CBY1, CBY2, CC2D1A, CC2D2A, CC2D2B, CCAR1, CCAR2, CCDC102A, CCDC102B, CCDC106, CCDC107, CCDC110, CCDC112, CCDC117, CCDC12, CCDC121, CCDC122, CCDC124, CCDC125, CCDC126, CCDC127, CCDC134, CCDC136, CCDC137,
CCDC138, CCDC14, CCDC142, CCDC144CP, CCDC144NL, CCDC146, CCDC148, CCDC149, CCDC15, CCDC150, CCDC150P1, CCDC154, CCDC159, CCDC162P, CCDC163, CCDC171, CCDC174, CCDC18, CCDC183, CCDC183-AS1, CCDC184, CCDC187, CCDC188, CCDC191, CCDC192,
CCDC196, CCDC200, CCDC22, CCDC24, CCDC25, CCDC28B, CCDC3, CCDC30, CCDC32, CCDC33, CCDC34, CCDC38, CCDC39-AS1, CCDC40, CCDC42, CCDC43, CCDC47, CCDC50, CCDC51, CCDC57, CCDC59, CCDC6, CCDC63, CCDC68, CCDC69,
CCDC7, CCDC71, CCDC71L, CCDC74A, CCDC74B, CCDC74BP1, CCDC77, CCDC78, CCDC8, CCDC82, CCDC83, CCDC85B, CCDC85C, CCDC86, CCDC87, CCDC88A, CCDC88B, CCDC88C, CCDC88C-DT, CCDC9, CCDC90B, CCDC91, CCDC92, CCDC93, CCDC97,
CCDC9B, CCER1, CCHCR1, CCIN, CCL1, CCL15, CCL17, CCL19, CCL2, CCL20, CCL22, CCL24, CCL25, CCL26, CCL27, CCL3, CCL3-AS1, CCL3L3, CCL4, CCL4L2, CCL5, CCL5-AS1, CCM2, CCN1, CCN2,
CCN5, CCNA2, CCNB1, CCNB1IP1, CCNB2, CCNB3, CCNC, CCND1, CCND2, CCND2-AS1, CCND3, CCNDBP1, CCNE1, CCNE2, CCNF, CCNG1, CCNG1P1, CCNG2, CCNH, CCNI, CCNI2, CCNJ, CCNJL, CCNK, CCNL1,
CCNL2, CCNO, CCNO-DT, CCNQ, CCNT1, CCNT2, CCNY, CCNYL1, CCNYL2, CCP110, CCPG1, CCR1, CCR10, CCR3, CCR5AS, CCR7, CCR8, CCRL2, CCS, CCSAP, CCSER1, CCSER2, CCT3, CCT4, CCT5,
CCT6A, CCT6B, CCT6P1, CCT6P3, CCT7, CCT8, CCT8L2, CCZ1, CCZ1B, CCZ1P1, CD101, CD101-AS1, CD109, CD109-AS1, CD151, CD160, CD163L1, CD164, CD19, CD1C, CD1D, CD200, CD200R1, CD200R1L, CD207,
CD209, CD22, CD226, CD24, CD247, CD248, CD27-AS1, CD274, CD276, CD28, CD2AP, CD2BP2, CD300A, CD300LF, CD320, CD33, CD34, CD36, CD37, CD38, CD4, CD40, CD44, CD44-DT, CD46,
CD48, CD52, CD53, CD55, CD58, CD59, CD6, CD63, CD63-AS1, CD68, CD69, CD70, CD72, CD74, CD79A, CD79B, CD81, CD82, CD83, CD84, CD86, CD8A, CD9, CD93, CD96,
CD99, CD99L2, CD99P1, CDA, CDADC1, CDC123, CDC14A, CDC16, CDC20, CDC20-DT, CDC20B, CDC23, CDC25A, CDC25B, CDC25C, CDC26, CDC27, CDC34, CDC37, CDC37L1, CDC37L1-DT, CDC40, CDC42, CDC42BPA, CDC42BPB,
CDC42BPG, CDC42EP1, CDC42EP2, CDC42EP3, CDC42EP4, CDC42EP5, CDC42SE1, CDC42SE2, CDC45, CDC50A, CDC5L, CDC6, CDC7, CDC73, CDCA2, CDCA3, CDCA3P1, CDCA4, CDCA5, CDCA7, CDCA7L, CDCA8, CDH1, CDH13-AS2, CDH15,
CDH16, CDH17, CDH18, CDH18-AS1, CDH2, CDH22, CDH23, CDH24, CDH3, CDH4-AS1, CDH5, CDHR1, CDHR2, CDHR3, CDIN1, CDIP1, CDIPT, CDIPTOSP, CDK1, CDK10, CDK11A, CDK11B, CDK12, CDK13, CDK14,
CDK15, CDK16, CDK17, CDK18, CDK19, CDK2, CDK2AP1, CDK2AP2, CDK4, CDK5, CDK5P1, CDK5R1, CDK5R2, CDK5RAP1, CDK5RAP2, CDK5RAP3, CDK6, CDK6-AS1, CDK7, CDK8, CDK9, CDKAL1, CDKL1, CDKL3, CDKL4,
CDKN1A, CDKN1B, CDKN1C, CDKN2A, CDKN2AIP, CDKN2B, CDKN2B-AS1, CDKN2C, CDKN2D, CDKN3, CDON, CDPF1, CDR2, CDR2L, CDRT15P3, CDS1, CDS2, CDT1, CDV3, CDYL, CDYL-AS1, CEACAM1, CEACAM16-AS1, CEACAM19, CEACAM21,
CEACAM22P, CEACAM6, CEBPD, CEBPE, CEBPG, CEBPZ, CECR2, CECR3, CELA2A, CELA2B, CELA3B, CELF1, CELF2, CELF3, CELF4, CELF5, CELF6, CELSR1, CELSR2, CELSR3, CEMIP2, CEMP1, CENATAC, CENPB, CENPBD1P,
CENPC, CENPE, CENPF, CENPH, CENPK, CENPL, CENPM, CENPO, CENPP, CENPQ, CENPS, CENPS-CORT, CENPT, CENPU, CENPW, CENPX, CEP104, CEP112, CEP120, CEP128, CEP131, CEP135, CEP15, CEP152, CEP162,
CEP164, CEP170, CEP170B, CEP19, CEP192, CEP192P1, CEP250, CEP290, CEP295, CEP350, CEP41, CEP43, CEP44, CEP55, CEP57, CEP57L1, CEP63, CEP68, CEP72, CEP76, CEP78, CEP83, CEP83-DT, CEP85, CEP85L,
CEP89, CEP95, CEP97, CEPT1, CERCAM, CERK, CERS2, CERS4, CERS5, CERS6, CERT1, CES1, CES2, CES3, CES4A, CES5A, CETN3, CETN3-AS1, CFAP107, CFAP119, CFAP126, CFAP157, CFAP161, CFAP184, CFAP184-OT1,
CFAP20, CFAP206, CFAP20DC, CFAP20DC-AS1, CFAP210, CFAP251, CFAP276, CFAP298, CFAP298-TCP10L, CFAP299, CFAP36, CFAP410, CFAP418, CFAP418-AS1, CFAP43, CFAP45, CFAP52, CFAP53, CFAP54, CFAP57, CFAP58, CFAP58-DT, CFAP61, CFAP65, CFAP68,
CFAP69, CFAP69P1, CFAP70, CFAP73, CFAP74, CFAP92, CFAP96, CFAP97, CFAP97D1, CFAP99, CFB, CFD, CFDP1, CFH, CFI, CFL1, CFL1P1, CFL1P8, CFL2, CFLAR, CFLAR-AS1, CFP, CGAS, CGB7, CGGBP1,
CGN, CHAC1, CHAC2, CHAD, CHAF1A, CHAMP1, CHCHD1, CHCHD10, CHCHD2, CHCHD2P1, CHCHD3, CHCHD4, CHCHD5, CHCHD6, CHCHD7, CHCT1, CHD1, CHD1L, CHD2, CHD3, CHD4, CHD6, CHD7, CHD8, CHD9,
CHD9NB, CHDH, CHEK1, CHEK2, CHERP, CHFR, CHI3L1, CHI3L2, CHIA, CHIC2, CHID1, CHILL1, CHIT1, CHKA, CHKB, CHKB-CPT1B, CHKB-DT, CHLSN, CHM, CHML, CHMP1A, CHMP1AP1, CHMP1B, CHMP2A, CHMP2B,
CHMP3, CHMP4A, CHMP4B, CHMP4C, CHMP5, CHMP6, CHMP7, CHN1, CHN2, CHORDC1, CHP1, CHPF, CHPF2, CHPT1, CHRAC1, CHRD, CHRM1-AS1, CHRM3, CHRM3-AS2, CHRNA1, CHRNA4, CHRNA5, CHRNA6, CHRNA7, CHRNB1,
CHRNB4, CHRNE, CHRNG, CHST10, CHST11, CHST14, CHST15, CHST6, CHST7, CHSY1, CHSY3, CHTF18, CHTF8, CHTOP, CHUK, CHURC1, CHURC1-FNTB, CIAO1, CIAO2A, CIAO2B, CIAO3, CIART, CIB1, CIB2, CIB4,
CIBAR1, CIBAR1-DT, CIC, CIDEB, CIDECP1, CIITA, CILK1, CIMAP1B, CIMAP1C, CIMAP3, CIMIP2C, CIMIP4, CIMIP5, CIMIP6, CIP2A, CIPC, CIRBP, CIRBP-AS1, CIROP, CIROZ, CISD1, CISD2, CISD3, CISH, CISTR,
CIT, CITED1, CITED2, CIZ1, CKAP2, CKAP2-DT, CKAP2L, CKAP4, CKAP5, CKB, CKLF, CKLF-CMTM1, CKMT2-AS1, CKS1B, CKS2, CLASP1, CLASP2, CLASRP, CLBA1, CLC, CLCA3P, CLCC1, CLCF1, CLCN2, CLCN3,
CLCN4, CLCN5, CLCN6, CLCN7, CLDN1, CLDN12, CLDN14, CLDN14-AS1, CLDN15, CLDN16, CLDN18, CLDN22, CLDN23, CLDN3, CLDN4, CLDN5, CLDN6, CLDN7, CLDN9, CLDND1, CLDND1-AS1, CLDND2, CLEC10A, CLEC11A, CLEC12A,
CLEC12B, CLEC14A, CLEC16A, CLEC17A, CLEC1B, CLEC20A, CLEC2A, CLEC2B, CLEC2D, CLEC3A, CLEC4A, CLEC4C, CLEC4D, CLEC4G, CLEC4M, CLEC4OP, CLEC7A, CLECL1P, CLGN, CLHC1, CLIC1, CLIC2, CLIC3, CLIC4, CLIC5,
CLINT1, CLIP1, CLIP2, CLIP4, CLK1, CLK2, CLK3, CLK4, CLLU1, CLMN, CLMP, CLN3, CLN5, CLN6, CLN8, CLN8-AS1, CLNS1A, CLOCK, CLP1, CLPB, CLPTM1, CLPTM1L, CLPX, CLSPN, CLSTN1,
CLSTN3, CLTA, CLTB, CLTC, CLTCL1, CLU, CLUH, CLUL1, CLVS1, CLYBL, CMA1, CMAHP, CMAS, CMBL, CMC1, CMC2, CMIP, CMKLR1, CMKLR2, CMPK1, CMPK2, CMTM2, CMTM3, CMTM4, CMTM5,
CMTM7, CMTM8, CMTR1, CMTR2, CNBD2, CNBP, CNDP2, CNEP1R1, CNGA1, CNGB1, CNIH1, CNIH2, CNIH3, CNIH4, CNKSR2, CNN1, CNN2, CNN3, CNNM2, CNNM3, CNNM4, CNOT1, CNOT10, CNOT11, CNOT12,
CNOT2, CNOT4, CNOT6, CNOT6L, CNOT7, CNOT8, CNOT9, CNP, CNPPD1, CNPY1, CNPY2, CNPY3, CNPY4, CNR1, CNR2, CNRIP1, CNST, CNTD1, CNTF, CNTLN, CNTN1, CNTN2, CNTN4, CNTN5, CNTNAP1,
CNTNAP2, CNTRL, COA1, COA3, COA4, COA5, COA6, COA6-AS1, COA7, COA8, COASY, COBLL1, COCH, COG1, COG2, COG3, COG4, COG5, COG6, COG7, COG8, COIL, COL11A2, COL13A1, COL16A1,
COL17A1, COL18A1, COL19A1, COL1A1, COL20A1, COL22A1, COL25A1, COL27A1, COL4A2, COL4A2-AS2, COL4A5, COL4A6, COL5A3, COL6A1, COL6A2, COL6A4P1, COL6A5, COL7A1, COL8A2, COL9A2, COL9A3, COLCA1, COLEC11, COLGALT1, COLGALT2,
COLQ, COMMD1, COMMD10, COMMD2, COMMD3, COMMD3-BMI1, COMMD4, COMMD5, COMMD6, COMMD7, COMMD8, COMMD9, COMT, COMTD1, COP1, COPA, COPB1, COPB2, COPB2-DT, COPE, COPG1, COPRS, COPS2, COPS3, COPS4,
COPS5, COPS5P2, COPS6, COPS7A, COPS7B, COPS8, COPS8-DT, COPS9, COPZ1, COPZ2, COQ10A, COQ10B, COQ2, COQ4, COQ5, COQ6, COQ8A, COQ8B, COQ9, CORO1A, CORO1B, CORO1C, CORO2A, CORO2B, CORO6,
CORO7, CORO7-PAM16, COSMOC, COTL1, COX10, COX10-DT, COX11, COX14, COX15, COX16, COX17, COX18, COX19, COX20, COX4I1, COX5A, COX5B, COX6A1, COX6B1, COX6C, COX7A2, COX7A2L, COX7B, COX7C, COX7CP3,
COX8A, COXFA4, COXFA4L2, CP, CPA5, CPA6, CPAMD8, CPAP, CPB2-AS1, CPD, CPE, CPEB1, CPEB1-AS1, CPEB2, CPEB2-DT, CPEB3, CPEB4, CPED1, CPLANE2, CPLX1, CPLX2, CPN1, CPNE2, CPNE3, CPNE5,
CPNE6, CPNE7, CPNE8, CPOX, CPPED1, CPQ, CPS1, CPSF1, CPSF2, CPSF3, CPSF4, CPSF7, CPT1A, CPT1B, CPT1C, CPT2, CPTP, CPVL, CR1, CR2, CR559946.2, CR936218.1, CRABP2, CRACD, CRACDL,
CRACR2A, CRACR2B, CRADD, CRADD-AS1, CRAMP1, CRAT, CRAT37, CRB1, CRBN, CRCP, CREB1, CREB3, CREB3L1, CREB3L2, CREB3L2-AS1, CREB3L4, CREB5, CREBBP, CREBL2, CREBRF, CREBZF, CREG1, CREG2, CRELD1, CRELD2,
CREM, CRIM1, CRIP1, CRIP1P3, CRIP3, CRIPT, CRIPTO, CRISP1, CRISPLD2, CRK, CRKL, CRLF1, CRLF2, CRLF3, CRLS1, CRMP1, CRNKL1, CROCC, CROCC2, CROCCP2, CROCCP3, CROT, CRPP1, CRPPA-AS1, CRTAM,
CRTAP, CRTC1, CRTC2, CRTC3-AS1, CRX, CRY1, CRY2, CRYAB, CRYBA2, CRYBB1, CRYBG1, CRYBG2, CRYGN, CRYGS, CRYL1, CRYM, CRYZ, CRYZL1, CRYZL2P-SEC16B, CS, CSAD, CSDE1, CSE1L, CSE1L-DT, CSF1,
CSF1R, CSF2RA, CSF2RB, CSF2RBP1, CSF3R, CSGALNACT1, CSGALNACT2, CSGALNACT2-DT, CSH1, CSH2, CSHL1, CSK, CSKMT, CSMD1, CSMD3, CSNK1A1, CSNK1D, CSNK1E, CSNK1G1, CSNK1G2, CSNK1G3, CSNK2A1, CSNK2A2, CSNK2B, CSPG4,
CSPG4P13, CSPG5, CSPP1, CSRNP1, CSRNP2, CSRNP3, CSRP1, CSRP1-AS1, CSRP2, CST13P, CST3, CST7, CST9, CSTF1, CSTF2T, CSTF3, CSTF3-DT, CSTP2, CSTPP1, CT45A10, CT55, CT66, CT69, CT75, CTB-30L5.1,
CTBP1, CTBP1-DT, CTBP2, CTBS, CTC1, CTCF, CTCFL, CTDNEP1, CTDP1, CTDP1-DT, CTDSP1, CTDSP2, CTDSPL, CTDSPL2, CTH, CTHRC1, CTIF, CTLA4, CTNNA1, CTNNA1-AS1, CTNNA2, CTNNAL1, CTNNB1, CTNNBIP1, CTNNBL1,
CTNND1, CTNS, CTPS1, CTPS2, CTR9, CTRB1, CTRB2, CTSA, CTSB, CTSC, CTSD, CTSG, CTSH, CTSK, CTSL, CTSLP6, CTSS, CTSV, CTSZ, CTTN, CTTNBP2, CTTNBP2NL, CTU1, CTU2, CTXN2,
CTXND2, CUEDC1, CUEDC2, CUL1, CUL2, CUL3, CUL4A, CUL4B, CUL5, CUL7, CUL9, CUTA, CUTALP, CUTC, CUX1, CUX2, CUZD1, CWC15, CWC22, CWC25, CWC27, CWF19L1, CWF19L2, CX3CL1, CX3CR1,
CXADR, CXCL1, CXCL10, CXCL11, CXCL12, CXCL16, CXCL17, CXCL2, CXCL3, CXCL5, CXCL8, CXCR1, CXCR3, CXCR4, CXorf38, CXorf58, CXorf65, CXXC1, CXXC1P1, CXXC4, CXXC4-AS1, CXXC5, CXXC5-AS1, CYB561, CYB561A3,
CYB561D1, CYB561D2, CYB5A, CYB5B, CYB5D1, CYB5D2, CYB5R1, CYB5R2, CYB5R3, CYB5R4, CYB5R5, CYBA, CYBC1, CYC1, CYCS, CYCSP23, CYCSP52, CYFIP1, CYFIP2, CYGB, CYLD, CYLD-AS1, CYP17A1, CYP19A1, CYP1B1,
CYP1B1-AS1, CYP20A1, CYP21A1P, CYP21A2, CYP26A1, CYP27A1, CYP27B1, CYP2A7, CYP2B6, CYP2E1, CYP2R1, CYP2T1P, CYP2U1, CYP2U1-AS1, CYP2W1, CYP39A1, CYP3A5, CYP46A1, CYP4A11, CYP4F11, CYP4F12, CYP4F22, CYP4F26P, CYP4F3, CYP4V2,
CYP51A1-AS1, CYP7B1, CYREN, CYRIB, CYS1, CYSLTR1, CYSRT1, CYSTM1, CYTH1, CYTH2, CYTH3, CYTH4, CYTIP, CYTOR, CYYR1-AS1, CZIB, CZIB-DT, D2HGDH, DAAM1, DAAM2-AS1, DAB1, DAB2, DAB2IP, DACH1, DACT1,
DACT3-AS1, DAD1, DAG1, DAGLA, DAGLB, DALRD3, DANCR, DAND5, DANT2, DAO, DAP, DAP-DT, DAP3, DAPK1, DAPK2, DAPK3, DAPL1, DAPP1, DARS1, DARS1-AS1, DARS2, DAXX, DAZAP1, DAZAP2, DBF4,
DBF4B, DBH-AS1, DBI, DBIL5P, DBN1, DBNDD1, DBNDD2, DBNL, DBP, DBR1, DBT, DCAF1, DCAF10, DCAF11, DCAF12, DCAF13, DCAF15, DCAF16, DCAF17, DCAF4, DCAF5, DCAF6, DCAF7, DCAF8, DCAF8-DT,
DCAKD, DCBLD1, DCBLD2, DCC, DCDC1, DCDC2B, DCHS1, DCHS2, DCK, DCLRE1A, DCLRE1B, DCLRE1C, DCP1A, DCP1B, DCP2, DCPH1, DCSTAMP, DCTD, DCTN1, DCTN2, DCTN4, DCTN5, DCTN6-DT, DCTPP1, DCUN1D2,
DCUN1D3, DCUN1D4, DCUN1D5, DCXR, DCXR-DT, DDA1, DDAH2, DDB1, DDB2, DDHD1, DDHD1-DT, DDHD2, DDI2, DDIAS, DDIT4, DDIT4-AS1, DDIT4L-AS1, DDN, DDN-AS1, DDO, DDOST, DDR1, DDR2, DDX1, DDX11,
DDX11-AS1, DDX11L10, DDX11L17, DDX12B, DDX17, DDX18, DDX19A, DDX19A-DT, DDX19B, DDX20, DDX21, DDX23, DDX24, DDX25, DDX27, DDX28, DDX31, DDX39A, DDX39B, DDX39B-AS1, DDX3X, DDX3Y, DDX41, DDX42, DDX46,
DDX47, DDX49, DDX5, DDX50, DDX52, DDX54, DDX55, DDX56, DDX59, DDX59-AS1, DDX60, DDX60L, DEAF1, DECR1, DECR2, DEDD, DEDD2, DEF6, DEF8, DEFA4, DEFB109F, DEFB128, DEFB129, DEFB130C, DEFB130D,
DEGS1, DEK, DELE1, DEMA1, DENND10, DENND11, DENND1A, DENND1B, DENND1C, DENND2A, DENND2B, DENND2C, DENND2D, DENND3, DENND3-AS1, DENND4A, DENND4B, DENND4C, DENND5A, DENND5B, DENND5B-AS1, DENND6A, DENND6A-DT, DENND6B, DENR,
DENRP4, DEPDC1, DEPDC1-AS1, DEPDC1B, DEPDC4, DEPDC5, DEPDC7, DEPP1, DEPTOR, DERA, DERL1, DERL2, DERL3, DES, DESI1, DESI2, DET1, DEUP1, DEXI, DFFA, DFFB, DGAT1, DGAT2, DGAT2L6, DGCR2,
DGCR8, DGKA, DGKD, DGKE, DGKG, DGKH, DGKQ, DGKZ, DGLUCY, DGUOK, DGUOK-AS1, DHCR24, DHCR7, DHCR7-DT, DHDDS, DHFR, DHFR2, DHODH, DHPS, DHRS11, DHRS12, DHRS13, DHRS2, DHRS3, DHRS4,
DHRS4-AS1, DHRS4L1, DHRS4L2, DHRS7B, DHRS7C, DHRS9, DHTKD1, DHX15, DHX16, DHX29, DHX30, DHX33, DHX34, DHX35, DHX37, DHX38, DHX40, DHX57, DHX58, DHX8, DHX9, DIAPH1, DIAPH1-AS1, DIAPH2, DIAPH2-AS1,
DIAPH3, DICER1, DICER1-AS1, DIDO1, DIMT1, DIMT1P1, DIO2, DIO3OS, DIP2A, DIP2C, DIP2C-AS2, DIPK1A, DIPK1B, DIPK1C, DIPK2A, DIRAS2, DIS3, DIS3L, DIS3L-AS1, DIS3L2, DISC1, DISP2, DISP3, DIXDC1, DKK1,
DKKL1, DLAT, DLC1, DLD, DLEC1, DLEU1-AS1, DLEU2, DLG1, DLG1-AS1, DLG2, DLG3, DLG3-AS1, DLG4, DLG5, DLGAP1, DLGAP1-AS3, DLGAP1-AS6, DLGAP2, DLGAP4, DLGAP4-AS1, DLGAP5, DLL1, DLL3, DLL4, DLST,
DLX1, DLX4, DMAC2, DMAC2L, DMAP1, DMC1, DMGDH, DMKN, DMPK, DMRTA1, DMTF1, DMTF1-AS1, DMTN, DMWD, DMXL1, DMXL2, DNA2, DNAAF1, DNAAF10, DNAAF11, DNAAF19, DNAAF3, DNAAF3-AS1, DNAAF4, DNAAF4-CCPG1,
DNAAF5, DNAAF6, DNAAF8, DNAAF9, DNAH10, DNAH12, DNAH14, DNAH17, DNAH2, DNAH3, DNAH6, DNAH7, DNAH8, DNAI1, DNAI2, DNAI4, DNAI7, DNAJA1, DNAJA3, DNAJA4, DNAJB1, DNAJB11, DNAJB12, DNAJB13, DNAJB14,
DNAJB2, DNAJB4, DNAJB5, DNAJB5-DT, DNAJB6, DNAJB9, DNAJC1, DNAJC10, DNAJC11, DNAJC13, DNAJC14, DNAJC16, DNAJC17, DNAJC18, DNAJC19, DNAJC2, DNAJC21, DNAJC24, DNAJC25, DNAJC25-GNG10, DNAJC27, DNAJC27-AS1, DNAJC28, DNAJC3, DNAJC3-DT,
DNAJC30, DNAJC4, DNAJC5, DNAJC5B, DNAJC6, DNAJC7, DNAJC8, DNAJC9, DNAJC9-AS1, DNAL1, DNALI1, DNASE1, DNASE1L1, DNASE1L3, DNASE2, DNER, DNHD1, DNLZ, DNM1, DNM1L, DNM1P17, DNM2, DNM3, DNMBP, DNMT1,
DNMT3A, DNMT3B, DNPEP, DNPEP-AS1, DNPH1, DNTT, DNTTIP1, DNTTIP2, DOC2A, DOC2B, DOCK10, DOCK11, DOCK2, DOCK4, DOCK6, DOCK7, DOCK7-DT, DOCK8, DOCK9, DOHH, DOK1, DOK2, DOK3, DOK4, DOK7,
DOLK, DOLPP1, DONSON, DOP1A, DOT1L, DPAGT1, DPCD, DPEP1, DPF1, DPF2, DPF3, DPH1, DPH3, DPH5, DPH5-DT, DPH6, DPH6-DT, DPH7, DPM1, DPM2, DPM3, DPP3, DPP4, DPP6, DPP7,
DPP8, DPP9, DPPA2, DPPA4P2, DPPA5, DPRXP3, DPY19L1, DPY19L2P3, DPY19L3, DPY19L3-DT, DPY19L4, DPYD, DPYSL2, DQX1, DR1, DRAM1, DRAM2, DRAP1, DRC10, DRC12, DRC2, DRC3, DRC4, DRC7, DRC8,
DRC9, DRG1, DRG2, DROSHA, DSCAML1, DSCC1, DSCR9, DSE, DSEL, DSEL-AS1, DSG2, DSN1, DST, DSTN, DSTYK, DTD1, DTD2, DTL, DTNA, DTNB, DTNBP1, DTWD1, DTWD2, DTX1, DTX3,
DTX3L, DTX4, DTYMK, DUBR, DUOX2, DUS1L, DUS2, DUS3L, DUSP1, DUSP10, DUSP11, DUSP12, DUSP13B, DUSP14, DUSP15, DUSP16, DUSP19, DUSP2, DUSP22, DUSP23, DUSP26, DUSP28, DUSP3, DUSP4, DUSP5,
DUSP6, DUSP7, DUT, DUT-AS1, DUX4L26, DUX4L34, DVL1, DVL2, DVL3, DXO, DYDC2, DYM, DYM-AS1, DYNC1H1, DYNC1I1, DYNC1I2, DYNC1LI1, DYNC1LI2, DYNC1LI2-DT, DYNC2H1, DYNC2I1, DYNC2I2, DYNC2LI1, DYNLL1, DYNLL2,
DYNLL2-DT, DYNLRB1, DYNLRB2, DYNLT1, DYNLT2, DYNLT2B, DYNLT3, DYNLT4, DYNLT5, DYRK1A, DYRK1B, DYRK2, DYRK3, DYRK3-AS1, DYRK4, DYSF, DZANK1, DZIP1L, DZIP3, E2F1, E2F2, E2F3, E2F4, E2F5, E2F6,
E2F7, E4F1, EAF2, EAPP, EARS2, EBAG9, EBF1, EBF3, EBF4, EBI3, EBLN3P, EBNA1BP2, EBPL, ECD, ECE1, ECE1-AS1, ECE2, ECH1, ECHDC1, ECHDC2, ECHS1, ECI1, ECI2, ECI2-DT, ECM1,
ECM2, ECPAS, ECSIT, ECT2, EDA, EDAR, EDARADD, EDC3, EDC4, EDDM13, EDDM3B, EDEM1, EDEM2, EDEM3, EDIL3, EDN2, EDNRA, EDRF1-DT, EEA1, EED, EEF1A1, EEF1A1P23, EEF1A1P36, EEF1A2, EEF1AKMT1,
EEF1AKMT2, EEF1AKMT3, EEF1B2, EEF1D, EEF1G, EEF2, EEF2K, EEF2KMT, EEFSEC, EEIG2, EEPD1, EFCAB11, EFCAB12, EFCAB13, EFCAB14, EFCAB5, EFCAB6, EFCAB6-DT, EFCAB7, EFEMP2, EFHB, EFHC1, EFHD1, EFL1, EFNA1,
EFNA3, EFNA4, EFNA4-EFNA3, EFNA5, EFNB1, EFR3A, EFR3B, EFTUD2, EGF, EGFL7, EGFLAM, EGFLAM-AS4, EGLN1, EGLN2, EGLN3, EGR1, EGR2, EGR3, EHBP1, EHBP1L1, EHD1, EHD2, EHD4, EHF, EHHADH,
EHHADH-AS1, EHMT1, EHMT2, EI24, EID1, EID2, EID2B, EIF1, EIF1AD, EIF1AY, EIF1B, EIF2A, EIF2AK1, EIF2AK2, EIF2AK3, EIF2AK3-DT, EIF2AK4, EIF2B2, EIF2B3, EIF2B4, EIF2B5, EIF2D, EIF2S2, EIF2S3, EIF3A,
EIF3B, EIF3D, EIF3E, EIF3F, EIF3G, EIF3H, EIF3J, EIF3J-DT, EIF3K, EIF3L, EIF4A1, EIF4A2, EIF4A3, EIF4B, EIF4E, EIF4E1B, EIF4E2, EIF4E3, EIF4EBP1, EIF4EBP2, EIF4EBP3, EIF4ENIF1, EIF4G1, EIF4G2, EIF4G3,
EIF4H, EIF5, EIF5B, EIF6, EIPR1, ELAC1, ELAC2, ELANE, ELAPOR1, ELAPOR2, ELAVL1, ELF1, ELF2, ELF3, ELF4, ELF5, ELFN1-AS1, ELK1, ELK3, ELK4, ELL, ELL2, ELL3, ELMO1, ELMO2,
ELMO3, ELMOD1, ELMOD2, ELMOD3, ELN, ELN-AS1, ELOA, ELOA-AS1, ELOB, ELOC, ELOF1, ELOVL1, ELOVL2-AS1, ELOVL3, ELOVL5, ELOVL6, ELOVL7, ELP1, ELP2, ELP3, ELP5, ELP6, EMB, EMC1, EMC1-AS1,
EMC10, EMC2, EMC3, EMC4, EMC6, EMC7, EMC8, EMC9, EMCN, EME1, EME2, EMG1, EMG1-1, EMILIN1, EMILIN2, EML1, EML2, EML2-AS1, EML3, EML4-AS1, EML5, EML6, EMP1, EMP2, EMP3,
EMSY, EMSY-DT, EMX1, EMX2OS, ENAH, ENC1, ENDOD1, ENDOG, ENDOU, ENDOV, ENG, ENHO, ENKD1, ENKUR, ENO1, ENO1-AS1, ENO1P1, ENO1P3, ENO2, ENO3, ENO4, ENOPH1, ENOSF1, ENOX2, ENPP1,
ENPP2, ENPP3, ENPP7P7, ENPP7P8, ENSA, ENSG00000004866, ENSG00000064489, ENSG00000093100, ENSG00000100101, ENSG00000103472, ENSG00000105694, ENSG00000105793, ENSG00000105889, ENSG00000106540, ENSG00000111671, ENSG00000111780, ENSG00000115239, ENSG00000116957, ENSG00000119812, ENSG00000120341, ENSG00000120709, ENSG00000122043, ENSG00000124224, ENSG00000124593, ENSG00000130201,
ENSG00000130703, ENSG00000132832, ENSG00000133961, ENSG00000137843, ENSG00000139323, ENSG00000140650, ENSG00000141858, ENSG00000141979, ENSG00000142539, ENSG00000144455, ENSG00000144785, ENSG00000145075, ENSG00000145391, ENSG00000145979, ENSG00000146147, ENSG00000146521, ENSG00000148362, ENSG00000149557, ENSG00000150526, ENSG00000151067, ENSG00000151327, ENSG00000152926, ENSG00000158169, ENSG00000158747, ENSG00000159216
